DGIdb Drug Targets 2026
Organism: Homo sapiens
Source: Harmonizome
Sets of proteins targeted by drugs by data aggregation

ZEBULARINE: DNMT1
MONOMETHYL AURISTATIN E: ABCC3
SRC KINASE INHIBITOR I: RIPK2
SAKURANETIN: TAS2R31, ADORA3, ADORA2A
  A flavonoid phytoalexin that is (S)-naringenin in which the hydroxy group at position 7 is replaced by a methoxy group. (Chemical Entities of Biological Interest Ontology, CHEBI_28927)
MEK INHIBITOR REC-4881: BRAF
BUNAMIDINE: USP1
REGADENOSON ANHYDROUS: AMPD1, ADORA2A, ADORA2B, ADORA1, ADORA3
PHENFORMIN HYDROCHLORIDE: PPARA, RORC, NFE2L2, AR
TRIFLUPERIDOL: MTOR, CYP2D6
CHEMBL:CHEMBL587772: ALDH1A1
STRONTIUM RANELATE: CASR
[PYR1]APELIN-13: APLNR
SB 225002: CXCR2
CHEMBL:CHEMBL123349: DRD1
DIPHENOXYLATE HYDROCHLORIDE: OPRM1, GMNN, AR
FLUFENACET: NFE2L2, AR
ISOXSUPRINE HYDROCHLORIDE: ADRA1B, ADRA1D, ADRA1A, ADRB2
MUBRITINIB: ERBB2
CRUFOMATE: NFE2L2, AR
[3H]HEMADO: ADORA3
COPANLISIB HYDROCHLORIDE: PIK3CD, PIK3CA
RECOMBINANT COLONY STIMULATING FACTOR: COL18A1, BGLAP
SKF-105494: AVPR2
7-TRANS-OH-PIPAT: DRD3, DRD2
NBTGR: SLC29A1
CNX-774: BTK
TRC-093: COL4A4
7-METHYLXANTHINE: GDA
  An oxopurine that is xanthine in which the hydrogen attached to the nitrogen at position 7 is replaced by a methyl group. It is an intermediate metabolite in the synthesis of caffeine. (Chemical Entities of Biological Interest Ontology, CHEBI_48991)
GUANYLYL CYCLASE-ACTIVATING PROTEIN 2: GUCY2D
GANTENERUMAB: APP
